# ribonucleoprotein complex disassembly

Organism: Homo sapiens
Source: Harmonizome dataset GO Biological Process Annotations 2015
Set type: biological process

The disaggregation of a protein-RNA complex into its constituent components. (Gene Ontology, GO_0032988)

Genes (10):
GFM2 EIF2D MCTS1 MTIF3 MTIF2 MRRF KLC1 KIF5B TFIP11 DENR

Link: http://amigo.geneontology.org/amigo/term/GO:0032988
